Relations of Homo sapiens ZRANB1 in curated interaction databases, through Pathway Commons (part 5 of 5)

ZRANB1 interacts with SMC1A (BioGRID) [PMID 35944360]; SMC2 (BioGRID) [PMID 33853758, 35944360]; SMC3 (BioGRID) [PMID 33853758, 35944360]; SMC4 (BioGRID) [PMID 35944360]; SMC5 (BioGRID) [PMID 35944360]; SMC6 (BioGRID) [PMID 35944360]; SMCHD1 (BioGRID) [PMID 35944360]; SMG1 (BioGRID) [PMID 35944360]; SMG6 (BioGRID) [PMID 35944360]; SMG8 (BioGRID) [PMID 35944360]; SMG9 (BioGRID) [PMID 35944360]; SMN1 (BioGRID) [PMID 33853758, 35944360]; SMN2 (BioGRID) [PMID 33853758, 35944360]; SMNDC1 (BioGRID) [PMID 35944360]; SMPD4 (BioGRID) [PMID 35944360]; SMU1 (BioGRID) [PMID 35944360]; SNAI1 (BioGRID) [PMID 31911859]; SNAP23 (BioGRID) [PMID 35944360]; SNAP29 (BioGRID) [PMID 35944360]; SNAPC1 (BioGRID) [PMID 35944360]; SNAPIN (BioGRID) [PMID 35944360]; SNCA (BioGRID) [PMID 30021006]; SND1 (BioGRID) [PMID 35944360]; SNIP1 (BioGRID) [PMID 35944360]; SNRNP200 (BioGRID) [PMID 35944360].
ZRANB1 interacts with SNRNP27 (BioGRID) [PMID 35944360]; SNRNP35 (BioGRID) [PMID 35944360]; SNRNP40 (BioGRID) [PMID 35944360]; SNRNP48 (BioGRID) [PMID 35944360]; SNRNP70 (BioGRID) [PMID 35944360]; SNRPA (BioGRID) [PMID 35944360]; SNRPA1 (BioGRID) [PMID 35944360]; SNRPB2 (BioGRID) [PMID 35944360]; SNRPC (BioGRID) [PMID 35944360]; SNRPD1 (BioGRID) [PMID 35944360]; SNRPD2 (BioGRID) [PMID 35944360]; SNRPD3 (BioGRID) [PMID 35944360]; SNRPE (BioGRID) [PMID 35944360]; SNRPF (BioGRID) [PMID 35944360]; SNRPG (BioGRID) [PMID 35944360]; SNRPN (BioGRID) [PMID 35944360]; SNTB1 (BioGRID) [PMID 35944360]; SNU13 (BioGRID) [PMID 35944360]; SNW1 (BioGRID) [PMID 35944360]; SNX1 (BioGRID) [PMID 33853758, 35944360]; SNX2 (BioGRID) [PMID 33853758, 35944360]; SNX27 (BioGRID) [PMID 35944360]; SNX3 (BioGRID) [PMID 35944360]; SNX33 (BioGRID) [PMID 35944360]; SNX5 (BioGRID) [PMID 35944360].
ZRANB1 interacts with SNX6 (BioGRID) [PMID 35944360]; SNX8 (BioGRID) [PMID 35944360]; SOAT1 (BioGRID) [PMID 35944360]; SOCS4 (BioGRID) [PMID 35944360]; SOD1 (BioGRID) [PMID 35944360]; SON (BioGRID) [PMID 35944360]; SORBS2 (BioGRID) [PMID 35944360]; SORBS3 (BioGRID) [PMID 35944360]; SORD (BioGRID) [PMID 35944360]; SORL1 (BioGRID) [PMID 35944360]; SORT1 (BioGRID) [PMID 35944360]; SOWAHC (BioGRID) [PMID 35944360]; SOX1 (BioGRID) [PMID 35944360]; SOX12 (BioGRID) [PMID 35944360]; SOX9 (BioGRID) [PMID 34798260, 35944360]; SP1 (BioGRID) [PMID 34765294, 35944360]; SP3 (BioGRID) [PMID 35944360]; SP5 (BioGRID) [PMID 35944360]; SPAG7 (BioGRID) [PMID 35944360]; SPAG9 (BioGRID) [PMID 35944360]; SPAST (BioGRID) [PMID 35944360]; SPATA31H1 (BioGRID) [PMID 35944360]; SPATS2 (BioGRID) [PMID 35944360]; SPATS2L (BioGRID) [PMID 35944360]; SPCS2 (BioGRID) [PMID 35944360].
ZRANB1 interacts with SPECC1L (BioGRID) [PMID 33853758, 35944360]; SPIN1 (BioGRID) [PMID 35944360]; SPIN2B (BioGRID) [PMID 35944360]; SPIN3 (BioGRID) [PMID 35944360]; SPIN4 (BioGRID) [PMID 35944360]; SPINDOC (BioGRID) [PMID 35944360]; SPOUT1 (BioGRID) [PMID 35944360]; SPR (BioGRID) [PMID 35944360]; SPTAN1 (BioGRID) [PMID 35944360]; SPTBN1 (BioGRID) [PMID 35944360]; SPTLC1 (BioGRID) [PMID 35944360]; SPTLC3 (BioGRID) [PMID 35944360]; SPTY2D1 (BioGRID) [PMID 35944360]; SQLE (BioGRID) [PMID 35944360]; SQOR (BioGRID) [PMID 35944360]; SQSTM1 (BioGRID) [PMID 33853758, 35944360]; SRA1 (BioGRID) [PMID 35944360]; SRBD1 (BioGRID) [PMID 35944360]; SRC (BioGRID) [PMID 35944360]; SREK1 (BioGRID) [PMID 35944360]; SREK1IP1 (BioGRID) [PMID 35944360]; SRFBP1 (BioGRID) [PMID 35944360]; SRGAP2 (BioGRID) [PMID 35944360]; SRM (BioGRID) [PMID 35944360]; SRP14 (BioGRID) [PMID 35944360].
ZRANB1 interacts with SRP19 (BioGRID) [PMID 35944360]; SRP54 (BioGRID) [PMID 35944360]; SRP68 (BioGRID) [PMID 33853758, 35944360]; SRP72 (BioGRID) [PMID 35944360]; SRP9 (BioGRID) [PMID 35944360]; SRPK1 (BioGRID) [PMID 35944360]; SRPRA (BioGRID) [PMID 35944360]; SRPRB (BioGRID) [PMID 35944360]; SRRM1 (BioGRID) [PMID 33853758, 35944360]; SRRM2 (BioGRID) [PMID 35944360]; SRRT (BioGRID) [PMID 35944360]; SRSF1 (BioGRID) [PMID 35944360]; SRSF10 (BioGRID) [PMID 35944360]; SRSF11 (BioGRID) [PMID 35944360]; SRSF2 (BioGRID) [PMID 35944360]; SRSF3 (BioGRID) [PMID 35944360]; SRSF4 (BioGRID) [PMID 35944360]; SRSF5 (BioGRID) [PMID 35944360]; SRSF6 (BioGRID) [PMID 35944360]; SRSF7 (BioGRID) [PMID 35944360]; SRSF8 (BioGRID) [PMID 35944360]; SRSF9 (BioGRID) [PMID 35944360]; SS18 (BioGRID) [PMID 35944360]; SSB (BioGRID) [PMID 35944360]; SSR3 (BioGRID) [PMID 35944360].
ZRANB1 interacts with SSR4 (BioGRID) [PMID 35944360]; SSRP1 (BioGRID) [PMID 35944360]; SSU72 (BioGRID) [PMID 35944360]; SSX2 (BioGRID) [PMID 35944360]; SSX2B (BioGRID) [PMID 35944360]; ST13 (BioGRID) [PMID 35944360]; ST6GAL1 (BioGRID) [PMID 35944360]; STAG1 (BioGRID) [PMID 35944360]; STAG2 (BioGRID) [PMID 35944360]; STAM (BioGRID) [PMID 35944360]; STAMBPL1 (IntAct/BioGRID) [PMID 32296183]; STARD10 (BioGRID) [PMID 35944360]; STAT1 (BioGRID) [PMID 35944360]; STAT3 (BioGRID) [PMID 35944360]; STAT5A (BioGRID) [PMID 35944360]; STAU1 (BioGRID) [PMID 35944360]; STAU2 (BioGRID) [PMID 35944360]; STEEP1 (BioGRID) [PMID 33853758, 35944360]; STIM1 (BioGRID) [PMID 35944360]; STIP1 (BioGRID) [PMID 35944360]; STK19 (IntAct/BioGRID) [PMID 32296183, 35944360]; STK26 (BioGRID) [PMID 35944360]; STK38 (BioGRID) [PMID 35944360]; STK38L (BioGRID) [PMID 35944360]; STMN1 (BioGRID) [PMID 35944360].
ZRANB1 interacts with STMN2 (BioGRID) [PMID 35944360]; STOM (BioGRID) [PMID 35944360]; STOML2 (BioGRID) [PMID 35944360]; STRAP (BioGRID) [PMID 35944360]; STRBP (BioGRID) [PMID 35944360]; STRIP1 (IntAct/BioGRID) [PMID 19615732, 23277359, 33853758, 35944360]; STRIP2 (IntAct/BioGRID) [PMID 19615732, 33853758]; STRN (IntAct/BioGRID) [PMID 19615732, 23277359, 33853758, 35944360]; STRN3 (IntAct/BioGRID) [PMID 19615732, 23277359, 33853758, 35944360]; STRN4 (IntAct/BioGRID) [PMID 19615732, 23277359, 33853758, 35944360]; STT3A (BioGRID) [PMID 35944360]; STT3B (BioGRID) [PMID 35944360]; STX17 (BioGRID) [PMID 35944360]; STX18 (BioGRID) [PMID 35944360]; STX5 (BioGRID) [PMID 35944360]; STX7 (BioGRID) [PMID 35944360]; STX8 (BioGRID) [PMID 35944360]; SUCLA2 (BioGRID) [PMID 35944360]; SUCLG1 (BioGRID) [PMID 35944360]; SUCLG2 (BioGRID) [PMID 35944360]; SUDS3 (BioGRID) [PMID 35944360]; SUGP1 (BioGRID) [PMID 35944360]; SUGP2 (BioGRID) [PMID 33853758, 35944360]; SUGT1 (BioGRID) [PMID 35944360]; SULT1A1 (BioGRID) [PMID 35944360].
ZRANB1 interacts with SULT1A3 (BioGRID) [PMID 35944360]; SULT1A4 (BioGRID) [PMID 35944360]; SULT2A1 (BioGRID) [PMID 35944360]; SUMF2 (BioGRID) [PMID 35944360]; SUMO1 (BioGRID) [PMID 35944360]; SUMO2 (BioGRID) [PMID 35944360]; SUN2 (BioGRID) [PMID 35944360]; SUPT16H (BioGRID) [PMID 35944360]; SUPT5H (BioGRID) [PMID 33853758, 35944360]; SUPT6H (BioGRID) [PMID 33853758, 35944360]; SUPV3L1 (BioGRID) [PMID 35944360]; SURF2 (BioGRID) [PMID 35944360]; SURF4 (BioGRID) [PMID 35944360]; SURF6 (BioGRID) [PMID 35944360]; SUV39H1 (IntAct/BioGRID) [PMID 32296183]; SVBP (BioGRID) [PMID 35944360]; SYF2 (BioGRID) [PMID 35944360]; SYMPK (BioGRID) [PMID 35944360]; SYNCRIP (BioGRID) [PMID 35944360]; SYNJ1 (BioGRID) [PMID 35944360]; SYNRG (BioGRID) [PMID 35944360]; SYT17 (IntAct/BioGRID) [PMID 32296183]; SYTL4 (IntAct/BioGRID) [PMID 32296183]; SZRD1 (BioGRID) [PMID 35944360]; TAB1 (BioGRID) [PMID 35944360].
ZRANB1 interacts with TAB2 (BioGRID) [PMID 35944360]; TAB3 (BioGRID) [PMID 35944360]; TACC1 (BioGRID) [PMID 35944360]; TACC2 (BioGRID) [PMID 35944360]; TACC3 (BioGRID) [PMID 35944360]; TACO1 (BioGRID) [PMID 35944360]; TADA3 (BioGRID) [PMID 35944360]; TAF10 (BioGRID) [PMID 35944360]; TAF12 (BioGRID) [PMID 35944360]; TAF15 (BioGRID) [PMID 35944360]; TAF2 (BioGRID) [PMID 35944360]; TAF4 (BioGRID) [PMID 35944360]; TAF6 (BioGRID) [PMID 35944360]; TAF7 (BioGRID) [PMID 35944360]; TAF8 (BioGRID) [PMID 35944360]; TAGLN (BioGRID) [PMID 35944360]; TALDO1 (BioGRID) [PMID 35944360]; TAMM41 (BioGRID) [PMID 35944360]; TAOK1 (BioGRID) [PMID 35944360]; TAOK2 (BioGRID) [PMID 35944360]; TAP1 (BioGRID) [PMID 35944360]; TARBP1 (BioGRID) [PMID 35944360]; TARDBP (BioGRID) [PMID 35944360]; TARS1 (BioGRID) [PMID 35944360]; TARS2 (BioGRID) [PMID 35944360].
ZRANB1 interacts with TASOR (BioGRID) [PMID 33853758, 35944360]; TASOR2 (BioGRID) [PMID 35944360]; TAX1BP3 (BioGRID) [PMID 35944360]; TBC1D10A (BioGRID) [PMID 35944360]; TBC1D10B (BioGRID) [PMID 35944360]; TBC1D3 (BioGRID) [PMID 32296183]; TBC1D30 (IntAct/BioGRID) [PMID 32296183]; TBC1D3B (BioGRID) [PMID 32296183]; TBC1D3C (BioGRID) [PMID 32296183]; TBC1D3F (IntAct) [PMID 32296183]; TBC1D3G (IntAct/BioGRID) [PMID 32296183]; TBC1D3K (BioGRID) [PMID 32296183]; TBC1D4 (BioGRID) [PMID 35944360]; TBC1D5 (BioGRID) [PMID 35944360]; TBCA (BioGRID) [PMID 35944360]; TBCB (BioGRID) [PMID 35944360]; TBCC (BioGRID) [PMID 35944360]; TBCD (BioGRID) [PMID 35944360]; TBCE (BioGRID) [PMID 35944360]; TBK1 (BioGRID) [PMID 35944360]; TBL1X (BioGRID) [PMID 35944360]; TBL1XR1 (BioGRID) [PMID 35944360]; TBL2 (BioGRID) [PMID 35944360]; TCAF1 (BioGRID) [PMID 35944360]; TCEA1 (BioGRID) [PMID 35944360].
ZRANB1 interacts with TCEA2 (IntAct/BioGRID) [PMID 32296183, 35944360]; TCEA3 (BioGRID) [PMID 35944360]; TCEAL1 (BioGRID) [PMID 35944360]; TCEAL4 (BioGRID) [PMID 35944360]; TCEANC (IntAct/BioGRID) [PMID 32296183]; TCEANC2 (BioGRID) [PMID 35944360]; TCERG1 (BioGRID) [PMID 35944360]; TCF20 (BioGRID) [PMID 35944360]; TCF25 (BioGRID) [PMID 35944360]; TCF7 (BioGRID) [PMID 35944360]; TCIM (BioGRID) [PMID 35944360]; TCOF1 (BioGRID) [PMID 35944360]; TCP1 (BioGRID) [PMID 35944360]; TDRP (BioGRID) [PMID 35944360]; TEAD1 (BioGRID) [PMID 35944360]; TECR (BioGRID) [PMID 35944360]; TENT4B (BioGRID) [PMID 35944360]; TEP1 (BioGRID) [PMID 35944360]; TERF1 (BioGRID) [PMID 35944360]; TERF2IP (BioGRID) [PMID 35944360]; TEX11 (BioGRID) [PMID 35944360]; TF (BioGRID) [PMID 35944360]; TFAM (BioGRID) [PMID 35944360]; TFB1M (BioGRID) [PMID 33853758, 35944360]; TFB2M (BioGRID) [PMID 35944360].
ZRANB1 interacts with TFG (BioGRID) [PMID 35944360]; TFIP11 (BioGRID) [PMID 35944360]; TFPI (BioGRID) [PMID 35944360]; TFRC (BioGRID) [PMID 35944360]; TGM1 (BioGRID) [PMID 35944360]; TGM2 (BioGRID) [PMID 35944360]; TGM3 (BioGRID) [PMID 35944360]; TGOLN2 (BioGRID) [PMID 35944360]; TGS1 (BioGRID) [PMID 35944360]; THAP11 (BioGRID) [PMID 35944360]; THAP4 (BioGRID) [PMID 35944360]; THAP7 (IntAct/BioGRID) [PMID 32296183]; THEM6 (BioGRID) [PMID 35944360]; THOC1 (BioGRID) [PMID 35944360]; THOC2 (BioGRID) [PMID 35944360]; THOC3 (BioGRID) [PMID 35944360]; THOC5 (BioGRID) [PMID 35944360]; THOC6 (BioGRID) [PMID 35944360]; THOC7 (BioGRID) [PMID 35944360]; THRAP3 (BioGRID) [PMID 35944360]; THUMPD1 (BioGRID) [PMID 35944360]; THUMPD3 (BioGRID) [PMID 35944360]; THYN1 (BioGRID) [PMID 35944360]; TIA1 (BioGRID) [PMID 35944360]; TIAL1 (BioGRID) [PMID 35944360].
ZRANB1 interacts with TICAM2 (BioGRID) [PMID 35944360]; TIE1 (IntAct/BioGRID) [PMID 32296183]; TIMM10 (BioGRID) [PMID 35944360]; TIMM13 (BioGRID) [PMID 35944360]; TIMM21 (BioGRID) [PMID 35944360]; TIMM23 (BioGRID) [PMID 35944360]; TIMM29 (BioGRID) [PMID 35944360]; TIMM44 (BioGRID) [PMID 35944360]; TIMM50 (BioGRID) [PMID 35944360]; TIMM8A (BioGRID) [PMID 35944360]; TIMM8B (BioGRID) [PMID 35944360]; TIMM9 (BioGRID) [PMID 35944360]; TIMP3 (BioGRID) [PMID 35944360]; TJP1 (BioGRID) [PMID 35944360]; TJP2 (BioGRID) [PMID 35944360]; TK1 (BioGRID) [PMID 35944360]; TKFC (BioGRID) [PMID 35944360]; TKT (BioGRID) [PMID 35944360]; TLE3 (BioGRID) [PMID 35944360]; TLE5 (IntAct/BioGRID) [PMID 32296183]; TLK1 (BioGRID) [PMID 35944360]; TLN1 (BioGRID) [PMID 35944360]; TLN2 (BioGRID) [PMID 35944360]; TM9SF2 (BioGRID) [PMID 35944360]; TM9SF3 (BioGRID) [PMID 35944360].
ZRANB1 interacts with TM9SF4 (BioGRID) [PMID 35944360]; TMA16 (BioGRID) [PMID 35944360]; TMA7 (BioGRID) [PMID 35944360]; TMCC3 (BioGRID) [PMID 35944360]; TMCO1 (BioGRID) [PMID 35944360]; TMED10 (BioGRID) [PMID 35944360]; TMED2 (BioGRID) [PMID 35944360]; TMED4 (BioGRID) [PMID 35944360]; TMED7 (BioGRID) [PMID 35944360]; TMED7-TICAM2 (BioGRID) [PMID 35944360]; TMED9 (BioGRID) [PMID 35944360]; TMEM131 (BioGRID) [PMID 35944360]; TMEM165 (BioGRID) [PMID 35944360]; TMEM181 (BioGRID) [PMID 35944360]; TMEM201 (BioGRID) [PMID 35944360]; TMEM209 (BioGRID) [PMID 35944360]; TMEM214 (BioGRID) [PMID 35944360]; TMEM237 (BioGRID) [PMID 35944360]; TMEM245 (BioGRID) [PMID 35944360]; TMEM263 (BioGRID) [PMID 35944360]; TMEM276 (BioGRID) [PMID 33853758]; TMEM31 (BioGRID) [PMID 33961781]; TMEM33 (BioGRID) [PMID 35944360]; TMF1 (BioGRID) [PMID 35944360]; TMOD3 (BioGRID) [PMID 35944360].
ZRANB1 interacts with TMPO (BioGRID) [PMID 35944360]; TMSB10 (BioGRID) [PMID 35944360]; TMT1A (BioGRID) [PMID 35944360]; TMTC3 (BioGRID) [PMID 35944360]; TMX1 (BioGRID) [PMID 35944360]; TNFAIP8L1 (BioGRID) [PMID 35944360]; TNKS1BP1 (BioGRID) [PMID 33853758, 35944360]; TNNI2 (BioGRID) [PMID 35944360]; TNPO1 (BioGRID) [PMID 35944360]; TNPO3 (BioGRID) [PMID 35944360]; TNRC6B (BioGRID) [PMID 35944360]; TNS3 (BioGRID) [PMID 35944360]; TNS4 (IntAct/BioGRID) [PMID 32296183]; TOE1 (BioGRID) [PMID 35944360]; TOLLIP (IntAct/BioGRID) [PMID 32296183, 35944360]; TOM1 (BioGRID) [PMID 35944360]; TOMM20 (BioGRID) [PMID 35944360]; TOMM34 (BioGRID) [PMID 35944360]; TOMM70 (BioGRID) [PMID 35944360]; TOP1 (BioGRID) [PMID 35944360]; TOP1MT (BioGRID) [PMID 35944360]; TOP2A (BioGRID) [PMID 33853758, 35944360]; TOPORS (BioGRID) [PMID 35944360]; TOR1AIP1 (BioGRID) [PMID 35944360]; TOX4 (BioGRID) [PMID 35944360].
ZRANB1 interacts with TP53RK (BioGRID) [PMID 35944360]; TPD52L2 (BioGRID) [PMID 35944360]; TPI1 (BioGRID) [PMID 35944360]; TPM1 (BioGRID) [PMID 35944360]; TPM2 (BioGRID) [PMID 35944360]; TPM3 (BioGRID) [PMID 35944360]; TPM4 (BioGRID) [PMID 35944360]; TPP1 (BioGRID) [PMID 35944360]; TPP2 (BioGRID) [PMID 33853758, 35944360]; TPR (BioGRID) [PMID 35944360]; TPRN (BioGRID) [PMID 35944360]; TPT1 (BioGRID) [PMID 35944360]; TPX2 (BioGRID) [PMID 35944360]; TRA2A (BioGRID) [PMID 35944360]; TRA2B (BioGRID) [PMID 35944360]; TRAF2 (BioGRID) [PMID 33853758, 35944360]; TRAF3IP1 (BioGRID) [PMID 35944360]; TRAF3IP3 (IntAct/BioGRID) [PMID 32296183]; TRAF4 (IntAct/BioGRID) [PMID 32296183]; TRAF6 (IntAct/BioGRID/HPRD) [PMID 11463333, 20622874, 32296183]; TRAM1 (BioGRID) [PMID 35944360]; TRAM2 (BioGRID) [PMID 35944360]; TRAP1 (BioGRID) [PMID 35944360]; TRAPPC11 (BioGRID) [PMID 35944360]; TRAPPC13 (BioGRID) [PMID 35944360].
ZRANB1 interacts with TRAPPC2 (IntAct/BioGRID) [PMID 32296183]; TRAPPC2B (BioGRID) [PMID 32296183]; TRAPPC2L (BioGRID) [PMID 35944360]; TRAPPC3 (BioGRID) [PMID 35944360]; TRAPPC5 (BioGRID) [PMID 35944360]; TRAPPC8 (BioGRID) [PMID 35944360]; TRIAP1 (BioGRID) [PMID 35944360]; TRIM21 (BioGRID) [PMID 35944360]; TRIM24 (BioGRID) [PMID 35944360]; TRIM25 (BioGRID) [PMID 33853758, 35944360]; TRIM28 (BioGRID) [PMID 35944360]; TRIM29 (BioGRID) [PMID 35944360]; TRIM32 (BioGRID) [PMID 35944360]; TRIM33 (BioGRID) [PMID 35944360]; TRIM47 (BioGRID) [PMID 35944360]; TRIM56 (BioGRID) [PMID 35944360]; TRIM62 (BioGRID) [PMID 33853758]; TRIM71 (BioGRID) [PMID 35944360]; TRIO (BioGRID) [PMID 33853758, 35944360]; TRIP11 (BioGRID) [PMID 33853758]; TRIP12 (BioGRID) [PMID 33853758, 35944360]; TRIR (BioGRID) [PMID 35944360]; TRMT10A (BioGRID) [PMID 35944360]; TRMT10C (BioGRID) [PMID 35944360]; TRMT11 (BioGRID) [PMID 35944360].
ZRANB1 interacts with TRMT112 (BioGRID) [PMID 35944360]; TRMT13 (BioGRID) [PMID 35944360]; TRMT1L (BioGRID) [PMID 35944360]; TRMT2A (BioGRID) [PMID 35944360]; TRMT6 (BioGRID) [PMID 33853758, 35944360]; TRMT61A (BioGRID) [PMID 35944360]; TRMT61B (BioGRID) [PMID 35944360]; TRPM4 (BioGRID) [PMID 33853758]; TRRAP (BioGRID) [PMID 33853758]; TRUB1 (BioGRID) [PMID 35944360]; TRUB2 (BioGRID) [PMID 35944360]; TSFM (BioGRID) [PMID 35944360]; TSGA10IP (IntAct/BioGRID) [PMID 32296183]; TSN (BioGRID) [PMID 35944360]; TSPYL4 (IntAct/BioGRID) [PMID 32296183]; TSPYL5 (BioGRID) [PMID 35944360]; TSR1 (BioGRID) [PMID 35944360]; TSR2 (BioGRID) [PMID 35944360]; TSSC4 (BioGRID) [PMID 35944360]; TST (BioGRID) [PMID 35944360]; TSTD2 (IntAct/BioGRID) [PMID 32296183]; TTC14 (BioGRID) [PMID 35944360]; TTC27 (BioGRID) [PMID 35944360]; TTC28 (BioGRID) [PMID 35944360]; TTC38 (BioGRID) [PMID 35944360].
ZRANB1 interacts with TTC7A (BioGRID) [PMID 35944360]; TTC8 (BioGRID) [PMID 35944360]; TTC9C (BioGRID) [PMID 35944360]; TTI1 (BioGRID) [PMID 35944360]; TTLL12 (BioGRID) [PMID 35944360]; TTN (BioGRID) [PMID 35944360]; TUBA1A (BioGRID) [PMID 35944360]; TUBA1B (BioGRID) [PMID 35944360]; TUBA1C (BioGRID) [PMID 35944360]; TUBA4A (BioGRID) [PMID 35944360]; TUBA8 (BioGRID) [PMID 32296183, 35944360]; TUBB (BioGRID) [PMID 35944360]; TUBB2A (BioGRID) [PMID 35944360]; TUBB3 (BioGRID) [PMID 35944360]; TUBB4A (BioGRID) [PMID 35944360]; TUBB4B (BioGRID) [PMID 35944360]; TUBB6 (BioGRID) [PMID 35944360]; TUBB8 (BioGRID) [PMID 35944360]; TUBG1 (BioGRID) [PMID 33853758, 35944360]; TUBGCP2 (BioGRID) [PMID 35944360]; TUBGCP3 (BioGRID) [PMID 35944360]; TUFM (BioGRID) [PMID 35944360]; TUT7 (BioGRID) [PMID 35944360]; TWF2 (BioGRID) [PMID 35944360]; TWIST1 (BioGRID) [PMID 29748601].
ZRANB1 interacts with TXLNA (BioGRID) [PMID 35944360]; TXN (BioGRID) [PMID 35944360]; TXN2 (BioGRID) [PMID 35944360]; TXNDC12 (BioGRID) [PMID 35944360]; TXNDC17 (BioGRID) [PMID 35944360]; TXNDC5 (BioGRID) [PMID 35944360]; TXNDC8 (BioGRID) [PMID 35944360]; TXNDC9 (BioGRID) [PMID 35944360]; TXNL1 (BioGRID) [PMID 35944360]; TYSND1 (BioGRID) [PMID 35944360]; TYW3 (BioGRID) [PMID 35944360]; U2AF1 (BioGRID) [PMID 35944360]; U2AF2 (BioGRID) [PMID 35944360]; U2SURP (BioGRID) [PMID 35944360]; UAP1 (BioGRID) [PMID 35944360]; UBA1 (BioGRID) [PMID 35944360]; UBA2 (BioGRID) [PMID 35944360]; UBA5 (BioGRID) [PMID 35944360]; UBAC2 (BioGRID) [PMID 33853758, 35944360]; UBAP2 (BioGRID) [PMID 35944360]; UBAP2L (BioGRID) [PMID 35944360]; UBASH3A (IntAct/BioGRID) [PMID 32296183]; UBC (IntAct/BioGRID) [PMID 18281465, 19373254, 20622874, 22157957, 23827681, 25527291 and 4 more]; UBE2D2 (BioGRID) [PMID 35944360]; UBE2G2 (BioGRID) [PMID 35944360].
ZRANB1 interacts with UBE2I (BioGRID) [PMID 35944360]; UBE2K (BioGRID) [PMID 35944360]; UBE2L3 (BioGRID) [PMID 35944360]; UBE2M (BioGRID) [PMID 35944360]; UBE2N (BioGRID) [PMID 35944360]; UBE2O (BioGRID) [PMID 35944360]; UBE2S (BioGRID) [PMID 20622874, 35944360]; UBE2V1 (BioGRID) [PMID 35944360]; UBE2Z (BioGRID) [PMID 35944360]; UBE3A (BioGRID) [PMID 33853758, 35944360]; UBE3C (BioGRID) [PMID 33853758]; UBE4B (BioGRID) [PMID 35944360]; UBFD1 (BioGRID) [PMID 35944360]; UBIAD1 (BioGRID) [PMID 35944360]; UBL4A (BioGRID) [PMID 33853758, 35944360]; UBL5 (BioGRID) [PMID 35944360]; UBLCP1 (BioGRID) [PMID 35944360]; UBQLN1 (BioGRID) [PMID 35944360]; UBR1 (BioGRID) [PMID 33853758]; UBR2 (BioGRID) [PMID 33853758, 35944360]; UBR3 (BioGRID) [PMID 35944360]; UBR4 (BioGRID) [PMID 33853758, 35944360]; UBR5 (BioGRID) [PMID 35944360]; UBTF (BioGRID) [PMID 35944360]; UBXN1 (BioGRID) [PMID 35944360].
ZRANB1 interacts with UBXN10 (BioGRID) [PMID 35944360]; UBXN4 (BioGRID) [PMID 35944360]; UCHL5 (BioGRID) [PMID 33853758]; UCK2 (BioGRID) [PMID 35944360]; UFD1 (BioGRID) [PMID 33853758, 35944360]; UFL1 (BioGRID) [PMID 35944360]; UFM1 (BioGRID) [PMID 35944360]; UGDH (BioGRID) [PMID 35944360]; UGGT1 (BioGRID) [PMID 35944360]; UGP2 (BioGRID) [PMID 35944360]; UGT2A3 (BioGRID) [PMID 35944360]; UGT2B7 (BioGRID) [PMID 35944360]; UHRF1 (BioGRID) [PMID 35944360]; UIMC1 (BioGRID) [PMID 35944360]; UMPS (BioGRID) [PMID 35944360]; UNC119B (BioGRID) [PMID 35944360]; UNC45A (BioGRID) [PMID 35944360]; UNG (BioGRID) [PMID 35944360]; UPF1 (BioGRID) [PMID 35944360]; UPF2 (BioGRID) [PMID 35944360]; UPF3A (BioGRID) [PMID 35944360]; UPF3B (BioGRID) [PMID 35944360]; UQCC1 (BioGRID) [PMID 35944360]; UQCC2 (BioGRID) [PMID 35944360]; UQCRB (BioGRID) [PMID 35944360].
ZRANB1 interacts with UQCRC1 (BioGRID) [PMID 35944360]; UQCRC2 (BioGRID) [PMID 35944360]; UQCRFS1 (BioGRID) [PMID 35944360]; UQCRH (BioGRID) [PMID 35944360]; UQCRQ (BioGRID) [PMID 35944360]; URGCP (BioGRID) [PMID 33853758]; UROD (BioGRID) [PMID 35944360]; USE1 (BioGRID) [PMID 35944360]; USO1 (BioGRID) [PMID 35944360]; USP10 (BioGRID) [PMID 35944360]; USP11 (BioGRID) [PMID 35944360]; USP14 (BioGRID) [PMID 35944360]; USP15 (BioGRID) [PMID 35944360]; USP16 (BioGRID) [PMID 33853758, 35944360]; USP19 (BioGRID) [PMID 35944360]; USP2 (IntAct/BioGRID) [PMID 32296183]; USP24 (BioGRID) [PMID 33853758, 35944360]; USP28 (BioGRID) [PMID 35944360]; USP3 (BioGRID) [PMID 35944360]; USP31 (BioGRID) [PMID 35944360]; USP34 (BioGRID) [PMID 33853758, 35944360]; USP36 (BioGRID) [PMID 35944360]; USP39 (BioGRID) [PMID 35944360]; USP40 (BioGRID) [PMID 35944360]; USP47 (BioGRID) [PMID 33853758, 35944360].
ZRANB1 interacts with USP5 (BioGRID) [PMID 35944360]; USP6NL (BioGRID) [PMID 35944360]; USP7 (BioGRID) [PMID 35944360]; USP9X (BioGRID) [PMID 35944360]; USP9Y (BioGRID) [PMID 35944360]; UTP11 (BioGRID) [PMID 35944360]; UTP14A (BioGRID) [PMID 35944360]; UTP14C (BioGRID) [PMID 35944360]; UTP18 (BioGRID) [PMID 35944360]; UTP20 (BioGRID) [PMID 35944360]; UTP25 (BioGRID) [PMID 35944360]; UTP3 (BioGRID) [PMID 35944360]; UTP4 (BioGRID) [PMID 35944360]; UTRN (BioGRID) [PMID 35944360]; UVRAG (BioGRID) [PMID 30686098]; UVSSA (BioGRID) [PMID 35944360]; UXS1 (BioGRID) [PMID 35944360]; VAMP3 (BioGRID) [PMID 35944360]; VAMP8 (BioGRID) [PMID 35944360]; VAPA (BioGRID) [PMID 35944360]; VAPB (BioGRID) [PMID 35944360]; VARS1 (BioGRID) [PMID 33853758, 35944360]; VASP (BioGRID) [PMID 35944360]; VAT1 (BioGRID) [PMID 35944360]; VAV3 (IntAct/BioGRID) [PMID 32296183].
ZRANB1 interacts with VBP1 (BioGRID) [PMID 35944360]; VCL (BioGRID) [PMID 35944360]; VCP (BioGRID) [PMID 35944360]; VDAC1 (BioGRID) [PMID 35944360]; VDAC2 (BioGRID) [PMID 35944360]; VDAC3 (BioGRID) [PMID 35944360]; VEZF1 (IntAct/BioGRID) [PMID 32296183, 35944360]; VIL1 (BioGRID) [PMID 35944360]; VIRMA (BioGRID) [PMID 29507755, 35944360]; VPS11 (BioGRID) [PMID 35944360]; VPS13B (BioGRID) [PMID 35944360]; VPS13C (BioGRID) [PMID 35944360]; VPS16 (BioGRID) [PMID 33853758, 35944360]; VPS18 (BioGRID) [PMID 35944360]; VPS25 (BioGRID) [PMID 35944360]; VPS29 (BioGRID) [PMID 35944360]; VPS33A (BioGRID) [PMID 33853758, 35944360]; VPS35 (BioGRID) [PMID 35944360]; VPS4A (BioGRID) [PMID 35944360]; VPS4B (BioGRID) [PMID 35944360]; VPS50 (BioGRID) [PMID 35944360]; VPS51 (BioGRID) [PMID 35944360]; VPS52 (BioGRID) [PMID 35944360]; VPS53 (BioGRID) [PMID 35944360]; VPS8 (BioGRID) [PMID 35944360].
ZRANB1 interacts with VRK1 (BioGRID) [PMID 35944360]; VRK2 (BioGRID) [PMID 35944360]; VSNL1 (BioGRID) [PMID 35944360]; VTA1 (BioGRID) [PMID 35944360]; VTI1B (BioGRID) [PMID 35944360]; VWA8 (BioGRID) [PMID 35944360]; WAC (BioGRID) [PMID 35944360]; WAPL (BioGRID) [PMID 33853758, 35944360]; WARS1 (BioGRID) [PMID 35944360]; WASF1 (BioGRID) [PMID 35944360]; WASF2 (BioGRID) [PMID 35944360]; WASH3P (BioGRID) [PMID 35944360]; WASHC2A (BioGRID) [PMID 35944360]; WASHC3 (BioGRID) [PMID 35944360]; WASHC4 (BioGRID) [PMID 35944360]; WASHC5 (BioGRID) [PMID 35944360]; WASL (BioGRID) [PMID 35944360]; WBP11 (BioGRID) [PMID 35944360]; WBP4 (BioGRID) [PMID 35944360]; WDCP (BioGRID) [PMID 35944360]; WDFY1 (BioGRID) [PMID 35944360]; WDHD1 (BioGRID) [PMID 35944360]; WDR1 (BioGRID) [PMID 35944360]; WDR11 (BioGRID) [PMID 35944360]; WDR26 (BioGRID) [PMID 35944360].
ZRANB1 interacts with WDR33 (BioGRID) [PMID 35944360]; WDR37 (BioGRID) [PMID 35944360]; WDR4 (BioGRID) [PMID 35944360]; WDR43 (BioGRID) [PMID 35944360]; WDR46 (BioGRID) [PMID 35944360]; WDR6 (BioGRID) [PMID 35944360]; WDR70 (BioGRID) [PMID 35944360]; WDR77 (BioGRID) [PMID 35944360]; WDR82 (BioGRID) [PMID 35944360]; WDR83 (BioGRID) [PMID 35944360]; WDTC1 (BioGRID) [PMID 33853758]; WFS1 (BioGRID) [PMID 35944360]; WIZ (BioGRID) [PMID 35944360]; WRAP53 (BioGRID) [PMID 35944360]; WRNIP1 (BioGRID) [PMID 35944360]; WT1 (IntAct/BioGRID) [PMID 32296183]; WTAP (BioGRID) [PMID 35944360]; XAB2 (BioGRID) [PMID 35944360]; XIAP (BioGRID) [PMID 35944360]; XIRP2 (BioGRID) [PMID 35944360]; XPA (BioGRID) [PMID 35944360]; XPC (BioGRID) [PMID 35944360]; XPO1 (BioGRID) [PMID 35944360]; XPO4 (BioGRID) [PMID 35944360]; XPO5 (BioGRID) [PMID 35944360].
ZRANB1 interacts with XPO7 (BioGRID) [PMID 35944360]; XPOT (BioGRID) [PMID 35944360]; XRCC1 (BioGRID) [PMID 35944360]; XRCC5 (IntAct/BioGRID) [PMID 32296183, 35944360]; XRCC6 (BioGRID) [PMID 35944360]; XRN1 (BioGRID) [PMID 33853758, 35944360]; XRN2 (BioGRID) [PMID 35944360]; XYLB (BioGRID) [PMID 35944360]; YAF2 (BioGRID) [PMID 35944360]; YARS1 (BioGRID) [PMID 35944360]; YBX1 (BioGRID) [PMID 35944360]; YBX2 (BioGRID) [PMID 35944360]; YBX3 (BioGRID) [PMID 35944360]; YEATS4 (BioGRID) [PMID 35944360]; YIPF3 (BioGRID) [PMID 35944360]; YIPF5 (BioGRID) [PMID 35944360]; YJU2 (BioGRID) [PMID 35944360]; YLPM1 (BioGRID) [PMID 35944360]; YME1L1 (BioGRID) [PMID 33853758, 35944360]; YRDC (BioGRID) [PMID 35944360]; YTHDC1 (BioGRID) [PMID 35944360]; YTHDF1 (BioGRID) [PMID 35944360]; YTHDF2 (BioGRID) [PMID 35944360]; YWHAB (BioGRID) [PMID 35944360]; YWHAE (BioGRID) [PMID 35944360].
ZRANB1 interacts with YWHAG (BioGRID) [PMID 35944360]; YWHAH (BioGRID) [PMID 35944360]; YWHAQ (BioGRID) [PMID 35944360]; YWHAZ (BioGRID) [PMID 35944360]; YY1 (BioGRID) [PMID 35944360]; ZBED1 (BioGRID) [PMID 35944360]; ZBTB1 (BioGRID) [PMID 35944360]; ZBTB14 (BioGRID) [PMID 35944360]; ZBTB24 (IntAct/BioGRID) [PMID 32296183]; ZBTB47 (IntAct/BioGRID) [PMID 32296183]; ZBTB7A (BioGRID) [PMID 35944360]; ZC2HC1A (BioGRID) [PMID 35944360]; ZC3H11A (BioGRID) [PMID 35944360]; ZC3H13 (BioGRID) [PMID 35944360]; ZC3H14 (BioGRID) [PMID 35944360]; ZC3H15 (BioGRID) [PMID 35944360]; ZC3H18 (BioGRID) [PMID 35944360]; ZC3H3 (BioGRID) [PMID 35944360]; ZC3H4 (BioGRID) [PMID 35944360]; ZC3H8 (BioGRID) [PMID 35944360]; ZC3HAV1 (BioGRID) [PMID 35944360]; ZC3HAV1L (BioGRID) [PMID 35944360]; ZCCHC17 (BioGRID) [PMID 35944360]; ZCCHC3 (BioGRID) [PMID 35944360]; ZCCHC4 (BioGRID) [PMID 35944360].
ZRANB1 interacts with ZCCHC8 (BioGRID) [PMID 35944360]; ZCCHC9 (BioGRID) [PMID 35944360]; ZEB1 (BioGRID) [PMID 35944360]; ZFC3H1 (BioGRID) [PMID 33853758]; ZFP69B (BioGRID) [PMID 35944360]; ZFP91-CNTF (BioGRID) [PMID 35944360]; ZFPL1 (BioGRID) [PMID 35944360]; ZFR (BioGRID) [PMID 35944360]; ZFTRAF1 (BioGRID) [PMID 33853758]; ZFYVE21 (BioGRID) [PMID 35944360]; ZGPAT (BioGRID) [PMID 35944360]; ZKSCAN1 (BioGRID) [PMID 35944360]; ZMAT2 (BioGRID) [PMID 35944360]; ZMYM3 (BioGRID) [PMID 35944360]; ZMYM4 (BioGRID) [PMID 35944360]; ZMYND8 (BioGRID) [PMID 35944360]; ZNF114 (BioGRID) [PMID 35944360]; ZNF124 (IntAct/BioGRID) [PMID 32296183]; ZNF146 (BioGRID) [PMID 35944360]; ZNF148 (BioGRID) [PMID 35944360]; ZNF17 (IntAct/BioGRID) [PMID 32296183]; ZNF207 (BioGRID) [PMID 35944360]; ZNF219 (BioGRID) [PMID 35944360]; ZNF24 (BioGRID) [PMID 35944360]; ZNF250 (IntAct/BioGRID) [PMID 32296183].
ZRANB1 interacts with ZNF281 (BioGRID) [PMID 35944360]; ZNF318 (BioGRID) [PMID 35944360]; ZNF326 (BioGRID) [PMID 35944360]; ZNF346 (BioGRID) [PMID 35944360]; ZNF408 (IntAct/BioGRID) [PMID 32296183]; ZNF414 (IntAct/BioGRID) [PMID 28514442, 33961781]; ZNF417 (IntAct/BioGRID) [PMID 32296183]; ZNF438 (IntAct/BioGRID) [PMID 32296183]; ZNF444 (BioGRID) [PMID 35944360]; ZNF460 (BioGRID) [PMID 35944360]; ZNF461 (BioGRID) [PMID 35944360]; ZNF490 (IntAct/BioGRID) [PMID 32296183]; ZNF497 (IntAct/BioGRID) [PMID 32296183]; ZNF511 (BioGRID) [PMID 35944360]; ZNF512 (BioGRID) [PMID 35944360]; ZNF512B (BioGRID) [PMID 35944360]; ZNF552 (IntAct/BioGRID) [PMID 32296183]; ZNF556 (BioGRID) [PMID 35944360]; ZNF569 (BioGRID) [PMID 35944360]; ZNF574 (BioGRID) [PMID 35944360]; ZNF575 (IntAct/BioGRID) [PMID 32296183]; ZNF580 (BioGRID) [PMID 35944360]; ZNF581 (IntAct/BioGRID) [PMID 32296183, 35944360]; ZNF587 (IntAct/BioGRID) [PMID 32296183]; ZNF593 (BioGRID) [PMID 35944360].
ZRANB1 interacts with ZNF598 (BioGRID) [PMID 35944360]; ZNF599 (IntAct/BioGRID) [PMID 32296183]; ZNF622 (BioGRID) [PMID 35944360]; ZNF629 (IntAct/BioGRID) [PMID 32296183, 35944360]; ZNF638 (BioGRID) [PMID 35944360]; ZNF648 (IntAct/BioGRID) [PMID 32296183]; ZNF664 (BioGRID) [PMID 35944360]; ZNF687 (BioGRID) [PMID 35944360]; ZNF691 (BioGRID) [PMID 35944360]; ZNF706 (BioGRID) [PMID 35944360]; ZNF740 (BioGRID) [PMID 35944360]; ZNF764 (IntAct/BioGRID) [PMID 32296183]; ZNF766 (BioGRID) [PMID 35944360]; ZNF768 (BioGRID) [PMID 35944360]; ZNF771 (BioGRID) [PMID 35944360]; ZNF775 (IntAct/BioGRID) [PMID 32296183]; ZNF787 (BioGRID) [PMID 35944360]; ZNF792 (IntAct/BioGRID) [PMID 32296183]; ZNF805 (BioGRID) [PMID 35944360]; ZNF837 (IntAct/BioGRID) [PMID 32296183]; ZNHIT1 (BioGRID) [PMID 35944360]; ZNHIT6 (BioGRID) [PMID 35944360]; ZNRD2 (BioGRID) [PMID 33853758, 35944360]; ZRANB2 (BioGRID) [PMID 35944360]; ZRANB3 (BioGRID) [PMID 35944360].
ZRANB1 interacts with ZSCAN2 (BioGRID) [PMID 35944360]; ZW10 (BioGRID) [PMID 35944360]; ZYX (BioGRID) [PMID 35944360]; ZZEF1 (BioGRID) [PMID 33853758]; ZZZ3 (BioGRID) [PMID 35944360].